GO term: ornithine decarboxylase activity
Species: Rattus norvegicus
Database: Gene Ontology annotations
Description: Catalysis of the reaction: L-ornithine + H+ = CO2 + putrescine.
Identifier: GO:0004586
Parent terms: is a carboxy-lyase activity
Aspect: molecular function
Evidence codes: IBA biological aspect of ancestor; IDA direct assay; IEA electronic annotation; ISO sequence orthology

Genes annotated directly (2):
- Azin1 (antizyme inhibitor 1): enables, IBA
- Odc1 (ornithine decarboxylase 1): enables, IDA PMID:10430362; IDA PMID:1415709; IEA; IBA; 1 more

Shown not to apply (2):
- Azin2 (antizyme inhibitor 2): enables, IBA; ISO
- Ldc1 (leucine decarboxylase 1): enables, IBA
